Organism: Mus musculus
Source: Alliance of Genome Resources disease annotations
Evidence codes: IEA electronic annotation

Associated genes (1):
- Stat4 (signal transducer and activator of transcription 4): marker via orthology, IEA based on STAT4 (Hsa)

Disease: Sezary's disease
A form of cutaneous T-cell lymphoma manifested by generalized exfoliative ERYTHRODERMA; PRURITUS; peripheral lymphadenopathy, and abnormal hyperchromatic mononuclear (cerebriform) cells in the skin, LYMPH NODES, and peripheral blood (Sezary cells).
Identifier: DOID:8541
Synonyms: Sezary's lymphoma; Sezary disease; Sezary erythroderma; Sezary Lymphoma; Sezary syndrome
Parent terms: is a primary cutaneous T-cell non-Hodgkin lymphoma
